Organism: Homo sapiens
Source: GenCC gene-disease validity submissions

Genes (1):
- CDK8 (cyclin dependent kinase 8): moderate (autosomal dominant, Ambry Genetics); strong (autosomal dominant, Labcorp Genetics (formerly Invitae)) PMID:30905399 PMID:31742715; definitive (autosomal dominant, G2P) PMID:30905399

Disease: intellectual developmental disorder with hypotonia and behavioral abnormalities
Identifier: MONDO:0032897
